central hypoventilation syndrome
Homo sapiens, Enrichr library OMIM Expanded

Set type: genes associated with a disease
Resource: http://www.omim.org/downloads

Genes (83):
PTGIR, LHB, ADORA2A, AXIN2, CCND1, PHOX2B, AKAP13, NFKB1, CXCR2, ADCY1, CREB1, PTK2, ARNT, HDAC2, ADCY5, CTBP1, TSHB, CEBPA, STAT3, ARHGEF4, AIP, POU2F1, SMAD1, HNF1A, LHCGR,
CREBBP, CDK1, GIPC1, PTPRK, GNAS, APC, DRD1, CRHR1, JAK1, CSNK2A2, FUS, DRD2, NR2F1, ADRB2, PIK3R1, THRA, RGS18, GNAI2, GTF2B, TFAP2A, BUB1, HMGA2, CDX2, EDN3, HSP90AA1,
CGA, CSNK2A1, PRKACA, HNF4A, PTPN13, NHERF1, NCOR2, FOS, PPARA, PPP2CA, CTNNB1, PTPRU, GDNF, CAV3, MEN1, IQGAP1, VIPR1, RELA, EGFR, JAK2, PLAG1, ADCY2, HNF1B, IGF1R, EP300,
OPRD1, BDNF, RET, GNAQ, TSHR, AHR, CAV1, KPNA2
